# AHPN

Organism: Homo sapiens
Source: DGIdb

Targets (7):
- HSD17B10 (hydroxysteroid 17-beta dehydrogenase 10): DTC
- TP53 (tumor protein p53): DTC
- MAPT (microtubule associated protein tau): DTC
- CYP3A4 (cytochrome P450 family 3 subfamily A member 4): DTC
- MAPK1 (mitogen-activated protein kinase 1): DTC
- RARG (retinoic acid receptor gamma): agonist; GuideToPharmacology
- ALOX15B (arachidonate 15-lipoxygenase type B): DTC
